Relations of Homo sapiens POLD3 in MSigDB transcription factor motif sets, through Pathway Commons

POLD3 has its expression controlled by E2F1; E2F4; GTF3A; HMGA1; RB1; SPI1; TFDP1; TFDP2.